GO term: mitochondrial ribosome assembly
Species: Sus scrofa
Database: Gene Ontology annotations
Description: The aggregation, arrangement and bonding together of the mitochondrial ribosome and of its subunits.
Identifier: GO:0061668
Parent terms: is a ribosome assembly
Child terms with annotated genes: mitochondrial small ribosomal subunit assembly (5); mitochondrial large ribosomal subunit assembly (16)
Aspect: biological process
Evidence codes: IBA biological aspect of ancestor; IEA electronic annotation

Genes annotated directly (3):
- NGRN (neugrin, neurite outgrowth associated): involved in, IBA; IEA
- RCC1L (RCC1 like): involved in, IBA
- TTLL13 (tubulin tyrosine ligase like 13): involved in, IBA

Genes annotated directly: involved in, IEA (4):
MRPS2, LOC100626988, PASK, MPV17L2

Further genes annotated to more specific terms (18):
- MTG1 (mitochondrial ribosome associated GTPase 1)
- MTG2 (mitochondrial ribosome associated GTPase 2)
- DHX30 (DExH-box helicase 30)
- MRM2 (mitochondrial rRNA methyltransferase 2)
- FASTKD2 (FAST kinase domains 2)
- GTPBP10 (GTP binding protein 10)
- DDX28 (DEAD-box helicase 28)
- A0A5G2QJQ4
- METTL15 (methyltransferase like 15)
- TUFM (Tu translation elongation factor, mitochondrial)
- NSUN4 (NOP2/Sun RNA methyltransferase 4)
- TFB1M (transcription factor B1, mitochondrial)
- NDUFAB1 (NADH:ubiquinone oxidoreductase subunit AB1)
- MALSU1 (mitochondrial assembly of ribosomal large subunit 1)
- NSUN2 (NOP2/Sun RNA methyltransferase 2)
- METTL17 (methyltransferase like 17)
- ERAL1 (Era like 12S mitochondrial rRNA chaperone 1)
- MRM3 (mitochondrial rRNA methyltransferase 3)
